Organism: Mus musculus
Source: miEAA, miRWalk GO mature

microRNAs (5):
- mmu-miR-124-3p
- mmu-miR-182-5p
- mmu-miR-24-3p
- mmu-miR-34b-5p
- mmu-miR-7b-5p

microRNA set: GO0048384 retinoic acid receptor signaling pathway
